GO term: (2E,6E)-farnesyl diphosphate synthase activity
Species: Bos taurus
Database: Gene Ontology annotations
Description: Catalysis of the reaction: (2E)-geranyl diphosphate + isopentenyl diphosphate = (2E,6E)-farnesyl diphosphate + diphosphate.
Identifier: GO:0004337
Synonyms: farnesyl diphosphate synthase activity; farnesyl pyrophosphate synthetase activity; farnesyl-diphosphate synthase activity; geranyltranstransferase activity
Parent terms: is a prenyl diphosphate synthase activity
Aspect: molecular function
Evidence codes: IEA electronic annotation

Genes annotated directly (2):
- FDPS (farnesyl diphosphate synthase): enables, IEA
- GGPS1 (geranylgeranyl diphosphate synthase 1): enables, IEA
